microRNA set: CAUUUUU
Species: Homo sapiens
Database: miEAA, miRBase Seed family mature

microRNAs (1):
hsa-miR-153-5p
